PMC1868596-pone.0000473.s003.xls-H28 DOwN Functions 27 07-Unnamed 5
Homo sapiens, Enrichr library Rummagene signatures

Study: PMC1868596
Set type: gene sets mined from supplementary tables of open-access papers
Resource: https://rummagene.com/

Labelled down (1053):
DGKZ GOLGA5 EHD4 RABAC1 WDFY3 ARRB1 BRD2 PRKAG1 MAX CRIP2 HSP90AB1 STT3A FARSA MCM5 SUN1 MOGS SRSF1 TPP1 FLNC YWHAH RBM12 IGFBP4 MTRR PRKCH ZNF732
SC5D SLC16A1 ZNF728 PRNP PRDX1 ASXL1 HMGCS1 ZEB1 CLDND1 BZW1 ABL1 EMCN GLT8D1 NFIB NDUFA13 SRRM1 PPM1G HMGB1 EIF5AL1 GLUD2 FERMT2 CUL4A MRPL4 MACF1 PRCC
VPS39 CIRBP TRA2A TSPAN3 EIF4E SIN3B GSPT1 UBE2B RPL18A ARF3 TMEM14B CLINT1 HNRNPCL4 BCAT2 U2AF2 COX5B PFN1 MARCKS DNAJC9 UBE2D3 SLC29A1 ARFIP1 PLTP ZMYM4 MMP14
AXL NUP58 SETD2 NEU1 ZNF593 HNRNPCL1 ENTPD1 TAGLN2 SAR1A RBM25 RPL29 PAIP1 ANKRD17 AGRN MAT2A SRRM2 UBE4B DHX30 ERG28 ATP6V0D1 AHCYL1 PVR PLAUR ATP1B1 GALNT2
AMIGO2 CNOT8 CAPZB CSNK1A1 TRBC1 CDC42BPB MICB PLD1 NOP56 ZFYVE21 RALGDS B4GALT1 TMED2 EDF1 ALDOA ATG4B TTC3 OGDH ARPC4 HSPG2 VCL ABCF2-H2BK1 NSMF CLIC4 FOXM1
DAZAP1 SLC30A5 CNPY2 EXT2 NCBP2 ESD MPDZ POLR2E IFRD1 YWHAE ANAPC10 ACTB PDE4B SNX1 PAPOLA CALM1 MS4A6E PPIB DRAP1 CITED2 TFCP2 DHCR7 LOX IPO5 MAD1L1
NXF1 NME1 IRF9 OPA1 POLR3K SRPRB DST HNRNPH2 FEM1C CDK17 RBBP4 PPP3CC FKBP1C NDRG1 CDK9 TSC2 DPYSL4 GADD45B PRPF31 NPEPPS TIA1 KCTD3 PPP4C LOXL2 ROBO1
GPAA1 EXOSC4 SUPT16H AK2 PHTF1 CSRNP2 EWSR1 KAT5 DAZAP2 DHCR24 FBXO38 TRBC2 ELMO2 SEC23IP MYO6 KCNAB1 ERI3 TRA2B RPS25 ADGRG6 CCL15 RPN2 HS2ST1 NONO NUDT21
NRP2 LTBP1 STC2 HEXA DNASE1L1 NUTF2 ATP1A1 ARL4C PRMT1 BRAP ARF5 SNW1 EIF3B UPP1 SRRT USP1 DKK1 PABPN1 NDUFS7 OAZ1 PDE6D SUGP1 PILRB MGP SOX18
PPIF NNT IKBKB FJX1 FBN1 MCM4 TP53 PEA15 RAB22A SELENOT MS4A6A MFAP2 RPL8 EPHB4 TMEM97 STIP1 SGSH GALNT10 RPA1 ITGB4 ARHGDIB HADH PARN ISYNA1 PSME3
ZNF217 TMEM208 DENND4B APP WIZ EIF4G1 ZNHIT1 SHTN1 GATAD2A DCTN1 NAPA TCIRG1 TAGLN SGPP1 LDLR SERF2 USP22 MFNG RANBP9 SDC2 CCNT2 TMEM230 NEDD9 MARCHF7 EBP
TIMM44 ATP5MF FGF18 SNURF HOXA10 CTNNB1 ARHGEF10 RANGAP1 ATP11A YWHAZ RNF13 ACTR1A NUP98 ALDH1A1 RHOB LYSET HHEX RPN1 PKN1 PIAS4 SREBF2 MIF MAPK12 FKBP5 BCLAF1
GTF2H4 IMPDH2 NCBP2L SFPQ MTUS1 YBX1 SPTLC1 NRG1 HMGA2 SYPL1 FDFT1 IER2 BMP1 GNAI2 CPD QDPR POLR2J PRKCI GTF2F1 TRRAP POLR2J3 ZNF708 ACO2 JUND ACVR1
MGAT2 TBL1XR1 SNX2 PPP1R15A POM121B NCBP3 EDIL3 PCDHGC3 TMEM14C GSN COL5A2 NSD2 PTPN11 PSMB4 EIF2S3B RNF10 IFI27L1 PAWR TSPAN14 F2R SLC25A37 DDX23 OGT HSF2 LIPG
UBA1 CAPNS1 MACROH2A1 EIF2AK3 EGR1 MBD3 AGA POM121C HNRNPR PTBP1 PSMC3 GALNT1 FKBP1A HTR2B B4GALT6 SSR4 FOS STUB1 MGAT4B HMGCR MKNK2 CTBP1 ANXA6 MBNL2 RFC5
CNBP ZFR TSPYL4 LRP5 INSIG1 SLC18A2 MBTPS1 RPS11 TKT BCR BMP2K ABT1 YKT6 GBF1 RPS7 CDC37 TNS1 CALCRL CDC16 CLU AKT1 OSBP KPNA1 ZNF716 ATF4
TPD52L2 A2M UBXN6 DNAJC7 GTF3C1 CCN1 CDV3 CFHR2 DDX49 TRIM28 NIPBL PRC1 CSDE1 SNRNP40 ARF1 STAB1 HYOU1 UBE2NL S100A11 SVIL ADAM10 AZIN1 NDRG4 SRSF4 DDTL
ORC5 STX3 TACSTD2 RPL38 SHMT2 CTNND1 PDCD4 PCNT CDC42EP1 ROCK1 ILF2 RPL18 CD151 NAP1L1 GPX6 RPLP2 MICA ADAM15 GTF2I RAB4A CDKN2A ZDHHC13 PRG2 TGFB1 KRT7
NAGA SLC23A2 EXT1 SULF1 PRKDC APPBP2 KIF2C EPHA2 M6PR DLAT FCGRT ADGRG1 ZNF490 NCK1 MEN1 CDKN1C EPB41L3 SLC16A3 SLC38A2 MORF4L1 TAPBP AHSA1 CANX TBC1D4 ANGPT2
IFNGR1 DDX41 SRSF2 CAPZA1 PON2 ZNF726 ROBO4 CD81 GGT5 FKBP10 TRPM4 TYK2 EPS8 SLC9D1 PDE8A CDKN2B IFITM3 RAB5B IGF2R CD99 GNAS SLC25A14 SAFB CDS2 CRK
ENG SCAMP4 HARS2 TUBGCP3 MAP1B CYB5B EXOC1 FGF2 PLD3 ZNF410 HIRA GDI2 RHBDF1 MCL1 GCLC ACIN1 HMGB3 GAPDH SHOC2 G3BP1 ANPEP ARFRP1 CD9 SPTAN1 MMP2
HSP90AA1 NASP GNB2 NEDD8 CTCF KDM3B MEST B4GALT5 ARHGDIA NUS1 CCNL2 TLN1 KLF2 TGFBR2 SOX4 ACADVL FKBP4 UBAP2L GDF15 SCAND1 SOCS5 TFPI EIF5A KLC1 TRB
CALR EPB41L2 EPHB2 BMP6 FAM193A SLC75A1 UBR5 SH3GLB2 LSS NDUFA10 PSAP TAL1 RCN3 NMD3 SRSF6 RAC3 ABLIM1 CUL2 PSMB3 SERPINE1 EFEMP2 SET APLP2 ARHGAP17 POGK
MSMO1 ENO1 TSHZ1 RANBP2 IL6ST FASN TSPAN12 TMEM185B PKP4 TECR CSF2RB BAX PHB1 FBLN5 EIF5B HNRNPA1 GGA2 PXN MAP4K5 ARL2BP PCBP2 HNRNPA1L2 HSPH1 PSEN1 SLC25A1
NECTIN3 SCD PTPRF COPS7A ELOVL1 SPG7 MLLT10 NUP205 CD164 GATA6 NNMT DCN PQBP1 FLNA MT1X ARPC1A CPE NDUFB7 ITSN1 PTMS RRM1 CCNE1 SLC20A1 RALY CHST3
TMED9 RPL13A GPX1 PRKACB P4HB GPI TMEM123 ATF2 FGFR3 WTAP CLSTN1 ZNF595 PREP BSG CLPTM1 SENP3 BANF1 RPS24 ABRAXAS2 KDELR1 DNAJB6 DAD1 COX8A CNN3 SRPK2
YBX3 SMAD4 NDUFS8 MRGBP ACAD8 PKD2 BAG6 TMEM14DP SUPV3L1 GRB10 PCBP1 LAMA4 DPM3 COL6A1 ATP6AP1 PLXNA3 SQLE RPS9 HSP90AB3P MAFB PNN SDF4 ARAF EIF3A SYT1
RPS16 HACD3 SGK1 XPO7 RAB11A PRP4K ADIPOR1 PPP1CB OS9 SYMPK FGD1 PTHLH NRBP1 MATN2 DNAJB4 TUBB CSNK2A1 SERPINB6 CIZ1 QSOX1 CTTN PCDH7 EMP3 UBE2M WBP2
KIF22 FKBP9 CTSD CFAP20 PPIE SMAD2 SMARCA1 SDC4 SHC1 NFYC KATNB1 NEK7 CTNS ACLY COL5A1 TGFB1I1 LGALS1 GORASP2 TSPAN6 POLR2L ACTN1 MAP4K4 SERPINH1 IFI27 COPG1
PDGFD POLR2J2 HOMER3 LARP4B INPP5F SUPT4H1 ATP6V1B2 CDH2 TM6SF1 CNOT9 IVNS1ABP CEMIP2 DNAAF2 SNRPN RECQL TOX EXOC5 GLOD4 MAGOH TRAM2 EIF6 PGRMC1 MRPS12 TPM1 TM9SF3
NFIL3 EZR UCKL1 TNFRSF21 DNAJA2 NLRP1 ELL2 MBD4 MYO1D KLF4 COA3 CLEC11A CALU CBFB MYDGF CXXC1 TAX1BP3 AMDHD2 CLK1 ALG13 HSP90AA4P SPRY4 RARA MALL ITPR3
PGD TSPAN4 TM9SF1 ANKLE2 MDK TAF6L LTBP4 FYN SLC39A7 DDX3X TFDP3 NID1 RANBP1 PTOV1 RERE ILF3 CD302 RAB1A SIVA1 CTSA MSH6 UPF3A MT2A UBXN4 DNM2
PBXIP1 BGN RAB1C PSMD3 GLUD1 NUDT3 TJP1 PBX2 EIF2S3 ABCF2 PLAA PGK1 HNRNPCL2 U2SURP FOSB RNF114 SPTBN1 ITGA6 CHIC2 NCOR1 PI4KB NOS3 EIF5 LRP8 FBXL12
NMT2 HAPLN1 IFI27L2 CYB561 MAP2K2 PRKCSH CUL4B PLXND1 GRINA RFC3 HNRNPC SPTSSA CALD1 SRSF5 SMC2 DKC1 CDK11A MCOLN1 ANP32A AREL1 MYH9 SUMO2 TNFRSF1B PHF10 FLOT2
MSH2 SENP2 MRPL12 ANP32CP FADS3 SLC43A1 COPE DDX18 PIKFYVE LTBP3 SIRPA DLG1 CD44 NUCB1 AKAP8L CAPN15 PPP1R12A HSPA13 TSN RAD23B TRIO HSPA8 SWAP70 HYAL2 CD59
CAPRIN2 MTA1 COL18A1 IGFBP3 RYK TBCB MICAL2 RTN3 RGS4 DBN1 TOMM22 CDC42SE1 ERCC3 HSPB1 CDK11B RAB1B NFYB ACTR2 VCAN GRN FAM89B PLA2G4A ELP5 ATP6V1C1 PECAM1
PDCL3 LPIN2 HNRNPAB ATP6V0C CAVIN1 RRBP1 CCL23 ID1 RCOR1 TMX1 CDC34 SRSF3 ADH5 FEN1 AP2S1 RPL11 CD93 TIE1 ZNF117 DGAT1 SUPT6H RPL27A PFDN5 SLC25A11 NSDHL
SRPX2 PDGFC DHX38 DNPH1 HPCAL1 SAP30 CCNE2 ARFIP2 RAC2 VPS45 SETSIP TRAM1 LSM4 RBM6 H2AZ2 MERTK TFDP1 CSNK2A3 PXDN DDOST ANAPC5 HSPA9 TXNRD2 ATP6V0B TM4SF1
DEDD MCM3 DCHS1 CFHR1 ARFGEF1 TMEM14EP XPNPEP1 VWF COL8A1 HNRNPA1L3 PRPF3 HDGFL3 RRAS SMARCA4 GANAB NPLOC4 THBS1 UBTF PTP4A1 SYNGR2 DDT IL13RA1 CAPZA2 BTBD2 SEMA3F
ZCCHC14 CDC42 SYNCRIP IFITM1 SCT COL4A1 PDAP1 HNRNPH1 NR2F2 PAFAH1B1 RARB HMG20B VAMP3 RPL23 SERPINB9 CCT2 SRP72 HBS1L RBX1 UBE2N ARF6 THBD TLR4 LAMB2 XPA
FNBP4 ZNF718 UBA52 PDIA4 KPNA4 RND3 ABCC10 COL4A2 CXCR4 RNASE1 SPOP MARK3 CKAP4 CCND1 ERF AP2B1 BMP4 CERS2 EP300 DUSP5 EGFL7 POM121 ZNF90 MAN2C1 SMARCC1
PDIA3 SNX16 SMARCA2 PKM RBM39 PPP2R1A CYP51A1 CLCN4 UBE2J1 THRAP3 CLIP1 IFITM2 ZYX EID1 MFN2 TRMT112 FLI1 PRKAR1A MPDU1 LAMP1 RBM5 BECN1 ZNF45 ETV5 RAE1
UBE2S PICALM FUS
